Factor: elt-1 (GATA-type domain-containing protein;Transcription factor elt-1)
Organism: Caenorhabditis elegans
Source: ChIP-Atlas target genes
Method: ChIP-seq peaks within 1 kb of the transcription start site, averaged over public experiments; at most 1,000 genes are listed

Genes ranked by mean peak score (715):
elt-1, fasn-1, soc-1, pmt-2, C26H9A.3, hir-1, sesn-1, Y80D4G.2, rpl-3, Y57G11C.8, clec-9, clp-4, C55C3.8, frm-5.2, mvk-1, cdc-48.1, Y62E10A.3, trf-2, nhr-94, nhr-152, sma-9, cyn-11, T01B7.5, F39E9.14, rpl-18A,
cyc-2.1, Y17G9B.5, nhr-168, adk-1, phdh-1, K08D8.6, K08D8.1, his-44, his-43, his-16, his-15, his-12, his-11, tasp-1, rnf-113, K01G5.10, clc-23, rpl-35, ska-3, rps-12, rpl-15, K11H12.8, K11H12.1, sre-47, B0457.4,
C06E2.5, K08H2.7, nhr-155, hsp-3, ZK546.2, ZK546.19, C15H9.5, gpdh-2, F09A5.3, rec-8, mex-5, nhr-43, tatn-1, T23E7.6, C02E7.7, C02E7.6, F38B6.6, fzr-1, ahcy-1, F26H9.5, iff-2, F54C9.14, tag-340, rpl-11.2, nhl-2,
vgln-1, C08H9.16, rps-19, hsr-9, Y57G11C.1130, nhr-175, EGAP1.1, puf-9, atat-2, enpl-1, F31A3.3, pbo-6, vig-1, ZK1248.17, H41C03.3, sec-61.G, F32D8.7, F32D8.13, ifb-1, cox-5A, egg-5, Y71A12B.12, ptp-3, W09C5.12, rps-3A,
ifet-1, his-68, his-67, alg-5, F07A11.5, nhr-19, T10G3.3, F14E5.8, ptr-18, cdr-7, ZK593.3, rps-20, ekl-4, cbp-1, T24B8.4, serp-1.1, mog-4, F09F7.6, lgg-2, F26A3.4, fbxa-61, glam-1, mrck-1, cyp-13A2, gly-12,
B0361.9, B0361.14, ZK858.6, rpl-12, lin-54, F53B2.5, ech-5, F56B3.11, F48F7.5, ntl-2.1, zzz-1, pmt-1, fip-5, spcs-3, K12H4.5, K12H4.3, mpk-2, C04G6.11, T07A5.1, col-77, M195.2, acs-2, gmps-1, cap-2, ins-13,
set-16, drr-2, T03F6.6, Y25C1A.8, glf-1, H04M03.11, fbxa-75, gap-2, Y111B2A.12, grd-10, nhr-23, rpa-2, rgs-8.2, mfb-1, T09B4.5, F44E7.4, T04C9.2, epn-1, spc-1, kynu-1, lam-1, W03F8.4, unc-119, tam-1, nra-2,
lin-53, his-37, C50F4.6, C33H5.1, K08F11.1, F21A9.2, nhr-179, ugt-50, swt-5, srh-246, sqrd-1, arf-5, eelo-2, Y38E10A.17, fox-1, dnj-20, E01G4.3, ndk-1, mig-5, hsp-60, cct-1, Y22D7AL.10, cert-1, ins-39, col-3,
col-117, F56H6.1, nhr-49, del-1, cct-8, Y55F3AR.2, F44E5.4, nhr-32, mcrs-1, atp-1, ret-1, noah-1, epg-9, F32D1.3, lido-1, set-21, rpl-7A, scpl-3, nhr-145, egas-1, sms-2, col-107, F54C9.9, ZK1053.2, B0024.3,
hsp-90, gpap-1, scpr-1, C47E8.4, C47E8.11, aak-2, T23G7.2, C01H6.8, sams-3, oig-2, Y51B9A.5, C14H10.3, nlp-24, fbp-1, lgc-26, fipr-21, rgs-8.1, unc-85, F44E2.4, oac-28, oac-25, ZC506.1, T19C9.10, mif-4, ipla-6,
grd-4, atf-6, aakg-5, his-66, his-65, his-58, his-57, his-47, C06E2.1, nhr-119, grd-5, F02E9.5, col-65, wip-1, vps-39, larp-1, W09D6.5, ram-2, pxn-1, tag-52, tag-10, pie-1, mtm-3, rpl-22, ify-1,
rps-28, Y41D4B.4, wapl-1, rpb-11, htz-1, W01G7.4, syx-6, rps-23, lbp-5, dpm-3, cyp-31A2, srv-21, nra-3, pdhk-2, daf-14, top-2, npp-3, dnj-9, bet-2, alh-1, plrg-1, nhr-171, C54E4.5, C24H10.3, sec-15,
egl-30, asp-19, C53H9.4, C28G1.2, nhr-137, Y1A5A.1, C36E8.6, ska-1, dlg-1, Y106G6H.16, sao-1, R10D12.13, nrde-2, atad-3, rps-24, pct-1, tomm-20, rab-7, mex-1, hat-1, W03C9.5, M03C11.3, ntl-11, C33G8.2, met-1,
C43E11.12, unc-49, pqn-51, K11D12.14, col-144, col-10, rab-18, par-2, kbp-4, grd-13, fbxb-58, F32H5.3, F32H5.1, F26F12.8, hsp-1, clec-196, C34D1.4, ppm-1.A, F01G10.10, abcf-2, T27E9.2, sng-1, F57G12.1, trpp-9, epg-7,
set-4, ocrl-1, mig-38, F40F11.3, tra-3, snx-17, drap-1, dld-1, Y47G6A.18, Y11D7A.3, nspg-9, F47F2.1, Y43F8B.2, F07H5.13, catp-7, D2021.4, his-48, C45B2.2, spig-20, vps-32.1, icd-1, C56C10.7, spcs-2, nhr-68, mrg-1,
H12C20.7, his-62, his-61, kin-29, tba-1, cox-5B, snf-7, mlk-1, spat-3, ptps-1, ogt-1, ain-2, K02D10.4, sqv-4, dpy-23, max-1, Y2H9A.4, bro-1, spl-2, pho-10, mrpl-45, mcm-2, Y119D3B.12, C27C12.4, C27C12.1,
C05C10.2, B0511.11, tag-294, ttr-15, his-9, his-26, his-25, his-14, his-13, his-10, trap-2, rfc-4, ile-2, eef-1A.1, C17H12.10, supr-1, nhr-48, ipla-2, dnj-28, rab-5, nmat-2, tent-5, ubxn-3, Y22D7AL.11, his-4,
his-3, eef-2, clsp-1, zip-1, trap-3, sec-61.B, sago-1, rbc-2, srlf-36, nhr-90, mans-3, dnsn-1, rml-5, ndua-8, Y54F10AM.15, Y20F4.4, usp-4, C24H12.4, grd-3, eel-1, Y8A9A.2, Y24D9A.6, W02D3.4, W02D3.13, nhr-62,
lin-2, arrd-19, F35F10.1, tlp-1, rml-4, vha-8, syf-2, srz-32, T28B8.1, K04G7.1, C17H12.2, B0410.3, grk-1, grd-14, dbd-15, W01A11.1, F19C6.2, tag-30, swah-1, pqn-21, ppm-2, let-92, ech-2, cye-1, Y105C5A.1272,
Y105C5A.1268, F13C5.2, madd-3, dhhc-14, T27A8.7, spat-1, nol-10, ilys-3, haf-3, cnk-1, cdh-10, F57C2.5, F57A10.2, F54F2.6, F39C12.1, F07C6.4, nhr-46, mob-2, his-50, his-49, his-28, his-27, algn-10, ZK673.11, T27F7.12,
K06C4.1, F07B7.8, sqt-3, F09C8.2, pab-2, asb-2, Y97E10AR.6, K01A2.10, nhr-114, egl-44, Y57G11C.5, ztf-7, rps-15, aldo-2, F36A2.9, txt-11, dve-1, F11D5.1, C52G5.2, F17E5.2, tim-1, pph-4.1, mec-9, maa-1, lin-59,
cts-1, akt-2, gtnt-58, ZK829.1, Y75B8A.31, Y75B8A.23, Y39B6A.43, K02F3.2, F42A9.6, F28C10.3, C18D11.3, eef-1G, ctf-4, C14A11.9, rps-27A, set-17, rpn-9, cnnm-2, bag-1, atx-2, T21B10.4, T06D8.9, R04E5.9, ecps-1, glit-1,
dnj-14, cdc-14, T14F9.2, C17G10.13, rgs-7, gst-20, H40L08.8, H40L08.7, H40L08.2, spp-13, nlp-4, lin-9, F59C6.18, idh-1, cyn-3, crt-1, K07E3.4, mdt-26, ift-43, fut-3, str-52, srbc-20, kin-20, dct-6, attf-2,
apa-2, alg-2, nssp-78, K11D2.4, H05C05.2, F09G2.2, rpms-1, malt-1, ceh-38, Y97E10AR.1, C53C11.4, eef-1B.1, aco-2, T23G4.2, T23G4.127, nssp-12, gei-4, dhhc-3, gst-27, gst-26, atf-7, F53B3.5, F07E5.5, otub-2, tmem-107,
rps-26, R13A5.7, zip-9, tub-2, swp-1, rpl-23, atg-18, Y71G12A.5, Y52B11A.19, T24B8.3, F17C11.26, C47G2.4, B0284.3, vps-25, sams-1, Y59A8B.24, gmap-1, nlp-21, nhr-61, Y42A5A.3, Y18D10A.4, T10B10.4, K10C3.4, his-32, his-31,
clu-1, prp-40, ncx-4, ptc-3, sld-2, larp-5, chd-7, ceh-13, Y39E4B.6, rpl-9, lpd-7, glb-22, aqp-1, F13H8.2, let-526, ubq-2, rga-1, frg-1, aars-1, ZK1010.2, Y23H5B.3, tba-8, siah-1, myrf-1, czw-1,
crh-2, T13G4.4, F20D12.12, unc-62, uggt-1, twk-18, lbp-9, W06H8.6, C26D10.6, inx-13, mcm-3AP, miz-1, cpna-5, ceh-20, str-7, cth-1, pgph-3, pgph-2, cgh-1, T01C8.3, C07H6.9, wrt-5, pcn-1, gcy-33, gbb-1,
dpl-1, cpr-9, F13E6.1, dpy-3, rbr-2, hlh-11, C04A11.5, Y75B12B.11, zfp-3, Y62H9A.7, mai-2, B0546.4, eef-1A.2, C03A3.2, fln-2, C18B12.4, lgg-1, tmbi-4, ftt-2, lpr-3, F32B4.5, phm-2, irld-1, K08E7.8, col-41,
fut-5, elt-3, sox-3, rnt-1, ceh-28, dbl-1, ets-4, tbx-43, let-23, hlh-10, cyd-1, fkh-7, hlh-6, hlh-3, hlh-14
